Cervical_VazquezOrtiz05_24genes
Homo sapiens, GeneSigDB

Table 1. Summary of altered gene expression in cervical cancer by cDNA array. Ratio (T/N)  intensity ratio of the corresponding signals between tumor and normal cervical tissue

Tissue: Cervical
Study organism: Human
Platform: Custom cDNA Array
Source paper: PMID 15989693, Table11

Genes (13):
MMP13, SERPINB3, CTSS, SERPINB9, CTSC, CTSF, MMP10, CDH3, ELANE, MMP11, CTSL, MMP12, ARAF
